# gga-miR-6542-3p

Organism: Gallus gallus
Source: miRDB v6.0
Method: targets predicted by MirTarget, scored from 50 to 100; a score above 80 is most likely real

Predicted targets, score 80 to 90 (2):
RGS4 CDK19
